GO term: insemination
Species: Homo sapiens
Database: Gene Ontology annotations
Description: The introduction of semen or sperm into the genital tract of a female.
Identifier: GO:0007320
Parent terms: is a multi-organism reproductive process; is a multi-multicellular organism process; is a multicellular organismal reproductive process; part of copulation
Child terms with annotated genes: sperm ejaculation (3); sperm competition (1); seminal clot liquefaction (2)
Aspect: biological process
Evidence codes: TAS traceable author statement

Genes annotated directly (2):
- SEMG1 (semenogelin 1): involved in, TAS PMID:2912989
- TAC1 (tachykinin precursor 1): involved in, TAS PMID:1708336

Further genes annotated to more specific terms (6):
AVPR1A, EDDM3A, KLK14, OXT, SERPINA5, TACR1
